Organism: Xenopus tropicalis
Source: Gene Ontology annotations
Aspect: cellular component
Evidence codes: IEA electronic annotation

Genes annotated directly (3):
- lsm4 (LSM4 homolog, U6 small nuclear RNA and mRNA degradation associated): part of, IEA
- lsm3 (LSM3 homolog, U6 small nuclear RNA and mRNA degradation associated): part of, IEA
- lsm6 (LSM6 homolog, U6 small nuclear RNA and mRNA degradation associated): part of, IEA

GO term: Lsm2-8 complex
A heteroheptameric, nuclear protein complex composed of Lsm2, Lsm3, Lsm4, Lsm5, Lsm6, Lsm7, and Lsm8, or orthologs thereof, that selectively binds to snRNAs, in particular U6 or U6atac snRNAs, and also to unspliced transcripts localized within the nucleus.
Identifier: GO:0120115
Parent terms: is a Sm-like protein family complex
